Phenotype: intestinal cell morphology variant
Species: Caenorhabditis elegans
Database: WormBase phenotype annotations
Description: Any variation in the morphological appearance of intestinal cells compared to control animals.
Identifier: WBPhenotype:0000902
Parent terms: is a intestinal morphology variant; is a cell type morphology variant
Child terms with annotated genes: gut granule morphology variant (25)

Genes whose perturbation gives this phenotype (12):
- skn-1 (BZIP domain-containing protein;Protein skinhead-1): (allele) WBPaper00001521
- gum-3: (allele) WB:WBVar01429515
- tra-1 (Sex-determining transformer protein 1): (allele) WB:WBVar00144277
- pcs-1 (Glutathione gamma-glutamylcysteinyltransferase): (RNAi) WBPaper00025092
- rab-10 (Ras-related protein Rab-10): (allele) WB:WBVar00144277
- let-413 (PDZ domain-containing protein;Protein Scribble homolog let-413): (RNAi) WBPaper00004214
- daf-15 (Raptor N-terminal CASPase-like domain-containing protein): (RNAi) WBPaper00013111
- mep-1 (MOG interacting and ectopic P-granules protein 1): (RNAi) WBPaper00005605
- hmt-1 (Heavy metal tolerance factor 1): (RNAi) WBPaper00025092
- bub-1 (Mitotic checkpoint serine/threonine-protein kinase bub-1): (allele) WBPaper00033465
- let-363 (Target of rapamycin homolog): (RNAi) WBPaper00013111
- elt-2 (Transcription factor elt-2): (RNAi) WBPaper00035891

Further genes annotated to more specific terms (25):
cdc-48.2, pgp-2, glp-1, cdc-25.2, pyr-1, C06A1.9, cdc-48.1, glo-1, glo-2, emb-28, emb-22, vit-5, vit-3, pkc-3, apb-3, icd-1, glo-4, emb-23, apm-3, ufd-1, emb-5, vit-4, pad-1, div-1, glo-3
